QUINIZARIN
Homo sapiens, Probes & Drugs

Targets (5):
- FFP: biochemical pActivity 4.1
- KMT2A (lysine methyltransferase 2A): biochemical pActivity 4.9
- MAOA (monoamine oxidase A): cellular pActivity 7.3
- MAPT (microtubule associated protein tau): biochemical pActivity 5.28
- MEN1 (menin 1): biochemical pActivity 4.9
